Disease: Cervical Dystonia
Species: Homo sapiens
Database: DisGeNET, all sources
UMLS: C0949445
Class: Sign or Symptom

Score 0.3 or more (1):
- DRD5 (dopamine receptor D5)

Score below 0.1, mostly text-mined (22):
- TOR1A (torsin family 1 member A)
- BDNF (brain derived neurotrophic factor)
- DYT7 (dystonia 7, torsion (autosomal dominant))
- GCH1 (GTP cyclohydrolase 1)
- GNAL (G protein subunit alpha L)
- LRP2 (LDL receptor related protein 2)
- SLC6A3 (solute carrier family 6 member 3)
- MCF2L (MCF.2 cell line derived transforming sequence like)
- CIZ1 (CDKN1A interacting zinc finger protein 1)
- THAP1 (THAP domain containing 1)
- ATM (ATM serine/threonine kinase)
- EEF1A2 (eukaryotic translation elongation factor 1 alpha 2)
- HLA-DQA1 (major histocompatibility complex, class II, DQ alpha 1)
- MME (membrane metalloendopeptidase)
- SMN1 (survival of motor neuron 1, telomeric)
- SMN2 (survival of motor neuron 2, centromeric)
- TUBB4A (tubulin beta 4A class IVa)
- KIF1C (kinesin family member 1C)
- CDIP1 (cell death inducing p53 target 1)
- ANO3 (anoctamin 3)
- NMS (neuromedin S)
- NALCN (sodium leak channel, non-selective)
